# Alcohol Preference MP:0001987

Organism: Mus musculus
Source: Enrichr library MGI Mammalian Phenotype Level 4 2024
Set type: genes associated with a phenotype
Resource: http://www.informatics.jax.org/

Genes (10):
CCL13, Crhr1, Eps8, Faah, Gabrb1, Gpr26, Prkcg, Slc29a1, Slc6a1, Trpv1
